glycosphingolipid catabolic process (GO:0046479)
Mus musculus, miEAA, GO Annotations indirect mature

microRNAs (26):
mmu-miR-546, mmu-miR-706, mmu-miR-434-3p, mmu-miR-669n, mmu-miR-688, mmu-miR-764-3p, mmu-miR-129-1-3p, mmu-miR-871-5p, mmu-miR-3064-5p, mmu-miR-3066-5p, mmu-miR-193a-3p, mmu-miR-129-2-3p, mmu-miR-1896, mmu-miR-1843a-5p, mmu-miR-5103, mmu-miR-7b-5p, mmu-miR-3470a, mmu-miR-665-3p, mmu-miR-193b-3p, mmu-miR-7a-5p, mmu-miR-3085-3p, mmu-miR-1843b-5p, mmu-miR-592-5p, mmu-miR-878-3p, mmu-miR-3057-5p,
mmu-miR-453
